Organism: Xenopus tropicalis
Source: Gene Ontology annotations
Aspect: molecular function
Evidence codes: IBA biological aspect of ancestor; IEA electronic annotation

Genes annotated directly: enables, IEA (6):
- cd200 (CD200 molecule)
- cd200.2 (CD200 molecule gene 2)
- cd200.3 (CD200 molecule gene 3)
- cd200.4 (CD200 molecule gene 4)
- cd200.5 (CD200 molecule gene 5)
- cd200.6 (CD200 molecule gene 6)

Genes annotated directly: enables, IBA (33):
- chl1 (cell adhesion molecule L1-like)
- ninj1 (ninjurin 1)
- clstn2 (calsyntenin 2)
- LOC116408943
- cldn19 (claudin 19)
- LOC105946696
- ninj2 (ninjurin 2)
- cldn3 (claudin 3)
- LOC116408571
- nfasc (neurofascin)
- lingo1 (leucine rich repeat and Ig domain containing 1)
- nrcam (neuronal cell adhesion molecule)
- cntn2 (contactin 2)
- lrrc4 (leucine rich repeat containing 4)
- jam3 (junctional adhesion molecule 3)
- nexn (nexilin F-actin binding protein)
- clstn1 (calsyntenin 1)
- cntn4 (contactin 4)
- esam (endothelial cell adhesion molecule)
- nptn (neuroplastin)
- cntn1 (contactin 1)
- clstn3 (calsyntenin 3)
- LOC116408944
- sdk2 (sidekick cell adhesion molecule 2)
- bsg (basigin (Ok blood group))
- LOC108645831
- lrrc4b (leucine rich repeat containing 4B)
- l1cam (L1 cell adhesion molecule)
- dscaml1 (Down syndrome cell adhesion molecule like 1)
- cntn5 (contactin 5)
- lrrc4c (leucine rich repeat containing 4C)
- LOC100493356 (ninjurin-2)
- myot (myotilin)

GO term: cell-cell adhesion mediator activity
The binding by a cell-adhesion protein on the cell surface to an extracellular component of a different cell, to mediate adhesion of the cell to another cell.
Identifier: GO:0098632
Synonyms: cell-cell adhesion molecule; protein binding involved in cell-cell adhesion
Parent terms: is a cell adhesion mediator activity
